Gene list: Adult Classical Hodgkin Lymphoma
Species: Homo sapiens
Database: Harmonizome dataset DisGeNET Gene-Disease Associations
Link: https://www.disgenet.org/browser/0/1/0/C2347747
Set type: disease
Association: gene-disease associations curated from genetic association studies
Measurement: genetic association by data aggregation from genome-wide association and other genetic association studies

Genes (219):
LTA, CCNE1, HLA-A, MS4A1, ACSBG1, EPHB2, ZFHX3, TP53, IL13, MYC, SMUG1, PTPN1, GNE, CTNNB1, IFNG, GZMB, REL, CD47, MBTPS1, EBF1, CXCL9, TNF, MAOA, TIMP3, TERF2IP,
PIWIL1, S1PR1, CD163, HDAC11, S1PR2, TXN, TBPL1, TNFAIP3, PCNA, CCL17, UGT1A1, DPP4, CIITA, ATF5, LMNA, B2M, PIK3CB, SYK, JCHAIN, CCL5, SOCS1, CD274, PDCD1, IGH, APOB,
SNAP25, MAML2, IL15, SATB1, IGL, HSPB2, HARS1, RIF1, PIM1, PML, ELF1, HLA-DPB1, CSF1R, SKAP1, ATN1, CD40, NCF1, TERF2, AGO2, RYBP, VEGFA, SLC16A3, PTP4A2, KLHDC8B, TRAF3,
CDKN2A, RBM45, MICB, NFKBIA, FOXP3, HSPB1, ETFA, POU2F2, STAT5A, NFKB1, ITK, CYSLTR1, SIM2, PDLIM2, MAL, NKX2-2, FOS, IL6, SOAT1, TIE1, BCL3, DVL3, LCK, SEC31A, GATA2,
BCL6, GRAP2, MET, MEF2B, FUT4, CD19, CCN2, PDIK1L, STAT3, STAT6, JUNB, CASP3, FSCN1, ATM, CD68, SIRT1, HLA-G, PIK3CA, MAPK1, GSK3B, STAT5B, IRF4, PIK3CD, CCL22, CD99,
CA9, TNFRSF17, CDKN1A, DECR1, MUC1, SOCS3, BCL11A, STXBP2, PAX5, CACNB2, DOK2, IRAK1, ATF3, GATA3, HDAC1, HGF, KRT20, CYLD, FOXO1, SLC12A9, HSPB3, SSX2, SSX2B, CHRDL1, SEPTIN9,
RIGI, FHIT, CD79A, GAL, AICDA, PTPRC, IL2, IL4, GNG7, JAK2, SRSF5, PIK3CG, SOD2, MAP3K14, FOSB, JUN, PSMB9, LGALS1, CD38, HLA-DRA, IRF5, PDCD1LG2, ID2, PRDM1, IL3RA,
FAS, TNFRSF8, JUND, ALK, ABCB1, CD58, PPP1R2C, IGF1R, PIWIL4, ERAP1, RAP1A, RELB, MST1R, RABGEF1, IL10, ARF1, FOXO3, HLA-DRB1, MSC, SLC16A4, BATF3, HERPUD1, TBC1D9, HSP90AA1, SLC22A2,
BLNK, HGS, CYBB, MDM2, PDLIM7, BORCS8-MEF2B, TNFRSF14, ARHGDIB, IGK, LEF1, CEBPD, RAPH1, NOTCH1, XPO1, STAT1, TNFSF8, HLA-C, SEMA6A, CD40LG
